sister chromatid segregation defective early emb WBPhenotype:0000772
Caenorhabditis elegans, WormEnrichr library RNAi Phenotypes WormBase 2018

Set type: genes associated with a phenotype

Genes (102):
his-44, his-58, his-26, rfc-1, his-10, hcp-4, his-21, cdc-6, htp-2, mcm-7, pcn-1, capg-2, his-50, hcp-3, hcp-6, his-1, his-56, his-4, npp-3, his-7, evl-18, his-46, his-65, cdl-1, cin-4,
his-2, his-19, twk-26, his-47, his-5, hars-1, F58A4.6, C49C8.6, his-6, his-16, his-18, his-12, his-64, bbs-4, his-38, his-20, rpa-1, mcm-3, lig-1, his-40, scc-3, his-3, his-68, mcm-5, smc-4,
his-34, his-17, his-66, cyb-3, htp-1, rnr-1, top-2, his-27, his-53, C29E4.12, his-33, his-61, F34D10.3, his-31, his-15, his-28, mcm-2, col-84, his-35, mix-1, cdt-1, csc-1, kle-2, his-43, his-39,
his-29, his-57, rnr-2, his-62, his-48, his-67, pri-1, air-2, his-60, mog-5, his-51, bir-1, eif-3.B, W02D9.2, his-52, knl-1, his-22, his-14, Y71H2B.2, his-54, mcm-6, T24C4.5, his-11, his-49, rpt-6,
his-8, his-63
